Transcription factor: ARID2 (AT-rich interaction domain 2)
Species: Homo sapiens
Database: ChEA3 tissue library, liver
Content: genes co-expressed with the factor in samples of this tissue

Co-expressed genes (300):
MED13L, LRBA, SMAD2, KMT2C, FRYL, ALMS1, BPTF, VPS13B, SETD2, LCOR, MBD5, TET2, REV3L, MED13, PHC3, KNOP1P2, USP37, XRCC2, ARID1B, ZNF708, VPS13C, CLASP2, PSMD10P1, ATAD2B, RAPGEF6,
BIRC6, AFG2A, HERC1, NIPBL, MMS22L, SHPRH, DCAF16, ZNF107, USP34, ZNF460, HELB, PPIP5K2, ANKRD36, AGO3, ZNF407, GAB1, ZNF431, DDHD1, TMEM182, ZNF678, ZNF43, NF1, RP11-124L9.2, NSD1, TNRC6B,
KDM5A, ZNF736, ZNF37BP, USP33, RC3H1, UBR5, ASH1L, ZNF519, EP300, POU2F1, ZNF445, MIPOL1, BRWD1, NSD3, ZNF207, ZNF609, PRR14L, ODF2L, GPATCH2L, FNIP1, SFT2D2, VPS13D, ZNF551, KPNA5, RP11-1264N5.1,
ATF7IP, RICTOR, RPAP2, TAS2R30, NCOA3, PCNX4, AL023806.1, RANBP2, KAT6A, HTN1, ATP9B, MGA, ATRX, CEP192, FER, SMG1P4, POMK, CEP135, RLIM, DYRK1A, ORC4, ANKRD17, INTU, SCAF8, SPEN,
KMT2A, FAM241A, ZNF451, BRWD3, UBR1, CEP68, AC010240.2, ZNF850, FAM13B, CHD1, APC, NOPCHAP1, MDM4, BCL2, CHD9, ZNF8, KANSL1, CRACR2A, RIF1, ZNF714, ZNF562, HECTD4, RBM28, PPP1R12A, ZSCAN30,
PDS5B, SETX, PDS5A, FRK, TBC1D8B, NPAT, KDM3B, OMG, LNPEP, MRTFB, TRIM33, CEP295, BDP1, BOD1L1, PCDHA4, CNOT1, BRCA2, PEAK1, SMCHD1, CHD7, CEP97, LCLAT1, UBN2, PCF11, THUMPD1,
CPSF6, TNRC18P1, PCM1, VAV3, CHD6, CYB5R5, CSPG4P12, CCP110, ZMYND8, USP32, ZNF236, ZNF808, TMED8, ABCC5, HCAR1, NEDD4, DMXL1, TPR, RP11-288K12.1, LATS1, ZZZ3, GSTCD, CBX5, HIPK1, TET3,
MATR3, SBNO1, ATM, ZNF264, MECP2, CCDC144BP, HELLS, GSG1, TRIP12, SMG1P3, TRPS1, TBC1D32, ASTN2, ICE2, MYB, SPG11, ITPR1, APOL4, MTR, RBM15, BRI3BPP1, REST, MACF1, BLTP1, LDHAL6CP,
UNC80, MDN1, AQR, ZEB2, ZGRF1, FSIP2, NUP153, RP4-814D15.1, TAS2R19, MYCBP2, WDPCP, DICER1, KNTC1, ANKRD36B, FAM227A, ASB3, ZNF91, AL133244.1, SENP1, SMG1, PHIP, TOP2B, HNRNPA1P14, ZFC3H1, ZNF587B,
EMSY, BRIP1, MED28, GIGYF2, ANKRD36C, FUBP1, RP11-274B21.1, GAPVD1, ATP6V0A2, TASOR2, WDFY3, STRBP, ZMYM4, CENPC, TRA2B, TMEM212, DDX6, ZNF480, ERBIN, KAT6B, TASOR, PIKFYVE, SLC25A39P1, CYB5R4, SENP5,
TLK2, SCAF11, JARID2, KMT2E, RNF169, ZNF440, SRGAP1, ZBTB37, RP11-169L17.3, RP11-474L11.5, ERBB4, RBM12B, RO60, AGO2, DDX18P5, TIGD1, FNTAP2, AHCTF1, SON, PBRM1, SP1, TBCK, USP24, SENP6, TMEM45A,
ABRAXAS1, PBX1, FAM228B, ASXL2, SMG1P1, KIAA1328, S100PBP, RP11-174F8.1, DCP2, BCLAF1, ZBTB34, PHF3, ATAD5, ZNF724, MAP3K1, TMPPE, RP11-497H16.5, GRAMD4P3, DDX50P1, WNK1, NAA15, KIF24, SPATA31G1, RP11-9J18.1, TANC1
